# aldonate transmembrane transport

Organism: Escherichia coli K-12
Source: Gene Ontology annotations
Aspect: biological process
Evidence codes: IMP mutant phenotype

The process in which aldonate is transported across a lipid bilayer, from one side of a membrane to the other.

Genes annotated directly (1):
- lgoT (galactonate:H(+) symporter): acts upstream of or within, IMP PMID:17088549

Further genes annotated to more specific terms (10):
idnT ygbN gntP dsdX kdgT ytfR dgoT gntT yjhF gntU

Identifier: GO:0042873
Parent terms: is a monocarboxylic acid transport; is a carboxylic acid transmembrane transport
Child terms with annotated genes: L-idonate transmembrane transport (1); gluconate transmembrane transport (8); D-galactonate transmembrane transport (2)
